Relations of Homo sapiens SAFB2 in curated interaction databases, through Pathway Commons

SAFB2 interacts with AATF (BioGRID) [PMID 31363146]; ACE2 (BioGRID) [PMID 34709727]; AGPAT1 (HPRD) [PMID 15174051]; AIM2 (IntAct/BioGRID) [PMID 25665578]; ANAPC15 (BioGRID) [PMID 33961781]; ANKRD50 (BioGRID) [PMID 33961781]; APOA1 (IntAct/BioGRID/HPRD) [PMID 15174051]; APOBEC3D (IntAct/BioGRID) [PMID 28514442, 33961781]; APOC1 (HPRD) [PMID 15174051]; APOC3 (HPRD) [PMID 15174051]; ATF1 (BioGRID) [PMID 21988832, 29884807, 35271311]; ATG101 (BioGRID) [PMID 35271311]; ATG13 (BioGRID) [PMID 35271311]; ATG16L1 (BioGRID) [PMID 30196744]; BCAR1 (BioGRID) [PMID 33001583]; BMI1 (BioGRID) [PMID 24457600]; BRD4 (BioGRID) [PMID 31239290, 32416067]; BSG (BioGRID) [PMID 34709727]; C1QA (HPRD) [PMID 15174051]; C1QC (HPRD) [PMID 15174051]; CAMKK1 (IntAct/BioGRID) [PMID 26496610]; CAND1 (IntAct/BioGRID) [PMID 21145461]; CAPN13 (IntAct/BioGRID) [PMID 28514442, 33961781]; CCAR1 (BioGRID) [PMID 26344197]; CCAT1 (BioGRID) [PMID 34431227].
SAFB2 interacts with CDK1 (IntAct/BioGRID) [PMID 32707033]; CFTR (IntAct) [PMID 36012204]; CHGB (IntAct/BioGRID/HPRD) [PMID 16169070]; CHMP4B (BioGRID) [PMID 31586073]; CHMP4C (BioGRID) [PMID 31586073]; CIT (BioGRID) [PMID 31586073]; CIZ1 (IntAct/BioGRID) [PMID 28514442, 33961781]; CLK3 (IntAct/BioGRID) [PMID 28514442]; CLU (HPRD) [PMID 15174051]; CNMD (HPRD) [PMID 15174051]; COPS5 (IntAct/BioGRID) [PMID 21145461]; COX15 (IntAct/BioGRID) [PMID 29128334]; CP (HPRD) [PMID 15174051]; CPSF6 (BioGRID) [PMID 35271311]; CTSL (BioGRID/HPRD) [PMID 15174051, 34709727]; CUL3 (IntAct/BioGRID) [PMID 21145461]; CUL4B (BioGRID) [PMID 28225217]; CUL7 (BioGRID) [PMID 24711643]; DCPS (BioGRID) [PMID 29478914]; DDA1 (BioGRID) [PMID 37689310]; DDX21 (BioGRID) [PMID 35271311]; DDX23 (BioGRID) [PMID 34079125]; DHPS (IntAct/BioGRID) [PMID 28514442, 33961781]; DHRS2 (IntAct/BioGRID) [PMID 30021884]; DNTT (HPRD) [PMID 15174051].
SAFB2 interacts with DOT1L (BioGRID) [PMID 35850772]; DPM2 (BioGRID) [PMID 33961781]; DYRK1A (BioGRID) [PMID 30979931]; E2F4 (BioGRID) [PMID 35253629]; EED (BioGRID) [PMID 24457600]; EHHADH (BioGRID) [PMID 33961781]; ELAVL2 (IntAct/BioGRID) [PMID 28514442, 33961781]; EMC2 (IntAct/BioGRID) [PMID 26496610]; EMC9 (BioGRID) [PMID 35271311]; ENG (IntAct) [PMID 31540324]; EP300 (BioGRID) [PMID 33742100]; ERBB2 (IntAct/BioGRID) [PMID 31980649]; ESR1 (IntAct/BioGRID/HPRD) [PMID 12660241]; ESR2 (BioGRID) [PMID 29509190]; EWSR1 (BioGRID) [PMID 29884807]; EZH1 (BioGRID) [PMID 33961781]; EZH2 (BioGRID) [PMID 24457600]; FAM83C (HPRD) [PMID 15174051]; FANCD2 (BioGRID) [PMID 31180492]; FGA (HPRD) [PMID 15174051]; FN1 (HPRD) [PMID 15174051]; FNDC4 (IntAct/BioGRID) [PMID 26186194, 28514442]; FNTA (IntAct/BioGRID) [PMID 21988832]; FURIN (BioGRID) [PMID 34709727]; FUS (BioGRID) [PMID 21988832, 29884807, 35271311].
SAFB2 interacts with FXR1 (IntAct/BioGRID) [PMID 21653829]; G3BP1 (BioGRID) [PMID 26777405]; GABARAP (IntAct) [PMID 20562859]; GABARAPL1 (IntAct) [PMID 20562859]; GABARAPL2 (IntAct) [PMID 20562859]; GIT2 (BioGRID) [PMID 21988832]; GRB2 (IntAct) [PMID 12577067]; H2BC21 (BioGRID) [PMID 35271311]; H2BC9 (IntAct/BioGRID) [PMID 30021884]; H4C1 (BioGRID) [PMID 30804502]; H4C11 (BioGRID) [PMID 30804502]; H4C12 (BioGRID) [PMID 30804502]; H4C13 (BioGRID) [PMID 30804502]; H4C14 (BioGRID) [PMID 30804502]; H4C15 (BioGRID) [PMID 30804502]; H4C16 (BioGRID) [PMID 30804502]; H4C2 (BioGRID) [PMID 30804502]; H4C3 (BioGRID) [PMID 30804502]; H4C4 (BioGRID) [PMID 30804502]; H4C5 (BioGRID) [PMID 30804502]; H4C6 (BioGRID) [PMID 30804502]; H4C8 (BioGRID) [PMID 30804502]; H4C9 (BioGRID) [PMID 30804502]; HDAC3 (BioGRID) [PMID 16195251]; HMGA1 (BioGRID) [PMID 35271311].
SAFB2 interacts with HMGB1 (IntAct/BioGRID) [PMID 29721183]; HNRNPA1 (IntAct/BioGRID) [PMID 26496610, 34079125]; HNRNPC (BioGRID) [PMID 33961781]; HNRNPUL1 (BioGRID) [PMID 26344197]; HNRNPUL2 (BioGRID) [PMID 33961781]; IFI16 (IntAct/BioGRID) [PMID 25665578]; IFI27L1 (BioGRID) [PMID 33961781]; IGKC (HPRD) [PMID 15174051]; IK (BioGRID) [PMID 22939629]; IPO7 (BioGRID) [PMID 35271311]; JPH3 (BioGRID) [PMID 33961781]; KIF14 (BioGRID) [PMID 31586073]; KIF20A (BioGRID) [PMID 31586073]; KIF23 (BioGRID) [PMID 31586073]; KLHL20 (BioGRID) [PMID 33961781]; KRT1 (HPRD) [PMID 15174051]; KRT16 (HPRD) [PMID 15174051]; KRT9 (HPRD) [PMID 15174051]; LINC02910 (BioGRID) [PMID 33961781]; LRRK2 (IntAct) [PMID 23075850]; LSS (BioGRID) [PMID 35271311]; LTK (IntAct/BioGRID) [PMID 35384245]; MACF1 (HPRD) [PMID 15174051]; MALL (BioGRID) [PMID 33961781]; MAP1B (IntAct/BioGRID) [PMID 30021884].
SAFB2 interacts with MAP1LC3A (IntAct/BioGRID) [PMID 20562859]; MAP1LC3B (IntAct/BioGRID) [PMID 20562859, 31006538]; MAP1LC3C (IntAct) [PMID 20562859]; MATR3 (IntAct/BioGRID) [PMID 26496610]; MEN1 (BioGRID) [PMID 35850772]; MEX3C (BioGRID) [PMID 26471122]; MOCOS (HPRD) [PMID 15174051]; MOV10 (BioGRID) [PMID 22658674]; MPHOSPH8 (IntAct/BioGRID) [PMID 26496610]; MYC (BioGRID) [PMID 29467282, 35013218, 36424410]; MYCN (BioGRID) [PMID 35013218]; MYO1C (IntAct/BioGRID) [PMID 26496610]; NAA40 (BioGRID) [PMID 33916271]; NCBP1 (IntAct) [PMID 32960270]; NCBP2 (IntAct) [PMID 32960270]; NCBP3 (IntAct) [PMID 32960270]; NCOR1 (BioGRID) [PMID 16195251]; NHLRC2 (BioGRID) [PMID 31594818]; NLRP1 (HPRD) [PMID 15174051]; NR2C2 (BioGRID) [PMID 30463901]; NRP1 (BioGRID) [PMID 34709727]; NUPR1 (BioGRID) [PMID 32780723]; OBSL1 (BioGRID) [PMID 24711643]; PABPC5 (BioGRID) [PMID 33961781]; PACSIN2 (BioGRID) [PMID 35831314].
SAFB2 interacts with PDE4B (HPRD) [PMID 15174051]; PEA15 (BioGRID) [PMID 33961781]; PLEKHA4 (BioGRID) [PMID 31091453]; PNMA2 (BioGRID) [PMID 33961781]; POLR2B (BioGRID) [PMID 35831314]; POLR3G (HPRD) [PMID 15174051]; PPARG (BioGRID) [PMID 30699358]; PPP1CB (IntAct/BioGRID) [PMID 26496610]; PPP1CC (IntAct/BioGRID) [PMID 26496610]; PRC1 (BioGRID) [PMID 31586073]; PRDM16 (BioGRID) [PMID 30462309]; PSENEN (BioGRID) [PMID 33961781]; PSMD12 (BioGRID) [PMID 35271311]; PSMD14 (BioGRID) [PMID 30745168]; PTPN11 (IntAct) [PMID 35384245]; PTPN5 (HPRD) [PMID 15174051]; PYHIN1 (IntAct/BioGRID) [PMID 25665578, 28077445]; QDPR (HPRD) [PMID 15174051]; RABEPK (HPRD) [PMID 15174051]; RAD18 (BioGRID) [PMID 31076518]; RANBP3 (BioGRID) [PMID 35831314]; RB1CC1 (IntAct/BioGRID) [PMID 20562859, 34226595]; RBM14 (BioGRID) [PMID 35271311]; RBM33 (BioGRID) [PMID 35271311]; RBM39 (BioGRID) [PMID 28302793, 35271311].
SAFB2 interacts with RBMX (BioGRID) [PMID 26186194, 35271311]; RIGI (BioGRID) [PMID 32513696]; RNF4 (BioGRID) [PMID 29180619]; RNF40 (BioGRID) [PMID 35271311]; RPS6 (IntAct/BioGRID) [PMID 29568061, 33961781]; RSPH9 (BioGRID) [PMID 26186194]; SAA1 (BioGRID) [PMID 33961781]; SAFB (IntAct/BioGRID/HPRD) [PMID 12660241, 26344197, 35831314]; SERTAD3 (HPRD) [PMID 15174051]; SETX (HPRD) [PMID 15174051]; SF1 (IntAct) [PMID 26420826]; SIRPA (BioGRID) [PMID 19299420]; SNRNP70 (BioGRID) [PMID 29802200]; SNRPA (BioGRID) [PMID 35271311]; SNRPB (BioGRID) [PMID 35271311]; SNRPC (BioGRID) [PMID 35271311]; SORBS3 (IntAct/BioGRID/HPRD) [PMID 12660241]; SPCS1 (BioGRID) [PMID 33961781]; SRCAP (BioGRID) [PMID 22939629]; SRPK1 (IntAct) [PMID 19674106]; SSB (BioGRID) [PMID 26344197]; SSRP1 (BioGRID) [PMID 35271311]; STAU1 (BioGRID) [PMID 30948266]; SUMO2 (BioGRID) [PMID 32786267]; SUPT5H (BioGRID) [PMID 35271311].
SAFB2 interacts with SUZ12 (BioGRID) [PMID 24457600]; TAF15 (BioGRID) [PMID 29884807]; TFAM (BioGRID) [PMID 35831314]; TFAP2C (IntAct) [PMID 24835590]; TIPARP (BioGRID) [PMID 35439318]; TMSB4Y (BioGRID) [PMID 33961781]; TNS3 (HPRD) [PMID 15174051]; TOP1 (BioGRID) [PMID 35271311]; TOP3B (BioGRID) [PMID 34709727]; TOPORS (BioGRID) [PMID 17803295]; TP53 (IntAct/BioGRID) [PMID 21130767]; TPX2 (BioGRID) [PMID 33961781]; TREH (HPRD) [PMID 15174051]; TRIB2 (IntAct/BioGRID) [PMID 32707033]; TRIM67 (BioGRID) [PMID 36215168]; TRIP6 (IntAct/BioGRID) [PMID 28514442, 33961781]; TTR (HPRD) [PMID 15174051]; TUBA8 (BioGRID) [PMID 33961781]; TXNDC2 (HPRD) [PMID 15174051]; UBE2O (BioGRID) [PMID 36273042]; UQCR11 (BioGRID) [PMID 33961781]; VDAC1 (IntAct/BioGRID) [PMID 29128334]; XAB2 (BioGRID) [PMID 35831314]; XRCC6 (BioGRID) [PMID 30585729]; ZBTB2 (BioGRID) [PMID 33301849].
SAFB2 interacts with ZBTB33 (HPRD) [PMID 15174051]; ZC3H11A (BioGRID) [PMID 33961781]; ZC3H18 (BioGRID) [PMID 29298432]; ZFP41 (IntAct/BioGRID) [PMID 26186194, 28514442, 33961781]; ZNF263 (BioGRID) [PMID 32051553]; ZNF514 (IntAct/BioGRID) [PMID 24981860]; ZNF677 (BioGRID) [PMID 33961781]; ZRANB1 (BioGRID) [PMID 33853758, 35944360]; ZSCAN18 (IntAct/BioGRID) [PMID 21988832].